Factor: ZNF891 (zinc finger protein 891)
Species: Homo sapiens
Database: ChIP-Atlas target genes
Method: ChIP-seq peaks within 5 kb of the transcription start site, averaged over public experiments; at most 1,000 genes are listed

Genes ranked by mean peak score (1000):
NPAS4, IQSEC3, XKR7, FRG2C, RAB37, INSM2, VWCE, HTR5A, FRG2, ZNF517, CELSR3, CHGB, GLRA1, SMIM17, CPLX2, MTRNR2L1, NKX1-1, LIN28A, FAM24A, L1CAM, RANBP3, BARHL1, DTD2, MTRNR2L2, MSH3,
DHFR, TGFB1I1, GDAP1L1, NTSR2, LHFPL5, MTRNR2L8, DLGAP3, RBM28, ABCC6, SLC7A6OS, PRMT7, SNAP25, KDM3A, EPHA10, NUF2, SNRPB2, ZNF781, KATNA1, FAM227B, DTWD1, RTBDN, PCNA, FANCL, MED23, H4C12,
SCFD1, GCFC2, KCNK12, MTF2, SCGN, LTV1, CDIP1, SNRPB, TMEM106B, CCDC92B, ACOX3, SIGLEC10, LEMD3, PEX3, ADAT2, PLEKHM3, PMS2, HECTD1, AIMP2, STX16, UNC80, EPM2A, IFT38, C16orf90, GTF3C3,
TMEM230, CRLS1, TRIM44, CMTR2, ZPBP2, MMP24, IKZF3, UBE2Q1, DDX1, PET117, KAT14, CHRNB2, RSPH3, HEATR5A, ANKRD36, DHRS4L2, MYT1, MRPL3, ZFYVE27, NBPF1, HEMK2, RFC1, SAYSD1, PGRMC2, ZSCAN26,
EBAG9, H4C11, LRRC59, C14orf93, AGPS, CFL2, USP40, SNX5, MGME1, E2F6, USPL1, HPCA, HMGB1, USP30, SVOP, CEP295, ZNF23, TSEN15, ACSL3, ASNSD1, ASDURF, RNF130, DHX40, TTI1, RPRD1B,
ATP5F1E, TMEM242, ANKRD36C, TPH2, CCDC88A, RBM18, MRRF, THUMPD2, ZNF337, SMIM26, PSMD3, METTL9, POLR3E, PCNX4, RBBP9, TRMT6, MCM8, TRMT11, GOSR2, INTS12, GSTCD, TMEM186, PMM2, SRSF6, MARCHF7,
VTA1, NMBR, SLC25A21, KANSL3, FER1L5, PDE6D, MIA2, COPS7B, ANK1, MRPL44, MIPOL1, HDAC2, LUC7L, PHF3, UFL1, RPS15A, POLR2J3, PTPRN, G2E3, FN3K, NOL7, HES3, TMEM14A, AAR2, PSMF1,
MBIP, UGGT1, GMNN, MOB4, PIGF, CRIPT, STAT3, EIF2S2, OR2T1, H4C15, H4C14, ZC3H6, VWC2L, ITPRID2, GRM1, NUBP1, TOR1AIP2, TOR1AIP1, STX18, OPA1, PTDSS1, MTERF3, SLC39A3, ITGB3BP, EFCAB7,
SRP54, COL23A1, TCFL5, SPOP, PTPRS, MFF, WTAP, SOD2, PPP1R3C, ARL6IP1, GOPC, UNC50, COA5, MARCHF4, XRN2, TUBE1, TIGD1, FAM229B, EIF4E2, EAPP, NFAT5, NDUFV2, FUS, THOC3, GINS1,
UTP11, NUDT4, ANKAR, SST, NPPB, CCDC66, PDE1C, DYNLT2, RIF1, ERMARD, FRA10AC1, ERCC4, ZCCHC7, FBXO33, STAT1, XKR9, RWDD1, RIOK1, LACTB2, CAGE1, RBM45, PDE11A, DNAJC6, C14orf119, BRMS1L,
ACIN1, LOC389831, EFCAB13, PDXDC1, NME1-NME2, NME1, AARS2, GMCL1, PMS1, ORMDL1, GPN1, CCDC121, MPHOSPH10, MCEE, MAPK8IP2, DNAJC10, ZC3H15, POLE4, NDUFAF5, ESF1, CCNL1, AATF, SCRT2, GRIA2, C6orf89,
TBC1D19, SPAG16, MTX2, DHDDS, FAM177A1, CLTC, ALDH2, WDR36, TMA16, ODC1, IHH, COPB1, CDK5RAP3, LMAN1, DCP1A, COMMD2, TM9SF4, C10orf88, NSFL1C, EIF2B3, TTPAL, NOC3L, NHLRC1, FAM133B, OGDHL,
TM9SF1, KIAA1586, CWC22, MKS1, IRF9, GTF2H2C_2, RGPD8, RGPD6, RGPD5, PNPT1, PHOSPHO2, IPO4, CFAP210, ROMO1, NFS1, LDAH, PPIL1, CHRM4, HDDC2, TK2, CKLF-CMTM1, CKLF, ATIC, CASC3, SGF29,
RPL37A, SMARCAL1, DHRS4, ANKRD36B, TANK, EDEM2, PDRG1, OXA1L, RABGGTA, DPY19L4, AIP, MMUT, DCP1B, CENPQ, CCDC200, ASCC3, ACYP2, CDCA7, ZNG1E, CEP135, CTNNBL1, SCG3, GTF2H2C, MIS18BP1, MRPL19,
SIAH1, SRSF2, RPL5, MFSD11, ZSWIM7, WASHC2C, TTC19, NET1, NCOA3, CERS6, ATP5MC3, PSMD7, PSMD14, PDHB, LCLAT1, ATR, P4HA1, IPMK, CISD1, RALGAPA1, PRKAR1A, DYNLRB2, PKP4, CCDC148, SLC44A1,
H2BC5, H1-4, CPQ, PYURF, PIGY, HERC3, CEP192, TRMO, FITM2, PHF20, RPL31, MRPL17, TARS3, MRTFB, DDX19B, DARS1, COPS8, TBC1D15, RRN3, MXD1, KAT7, NUCLEOLIN, FILIP1L, TBC1D32, RAB5IF,
CCT2, H3C12, H2BC17, H2AC17, CTNNB1, CIMIP6, EVI5, ZNF451, PEX39, SRRM3, OXSM, NGLY1, MDP1, KNOP1, IQCK, CHMP4A, ZKSCAN8, CRNKL1, COMMD1, CFAP61, ZNG1B, LONP2, ABCF1, ABCC11, RTTN,
RMDN2, CRYM, GFM1, GDAP1, TATDN3, SDR39U1, NSL1, ABCA3, TINF2, RPS7, TMX4, MNAT1, ADAM22, WFDC3, VPS16, PCED1A, MAP1LC3B, FBXO31, DNTTIP1, PGBD5, DPH6, ATRN, ZNF219, TMEM253, FTCDNL1,
CSTF1, AURKA, YARS1, YAE1, S100PBP, NBEAL1, MFAP3, FAM114A2, SDHAF3, PRMT5, OSBPL8, HSPE1-MOB4, HSPE1, HSPD1, H3C3, H2BC3, AHI1, USP37, TRIP4, CNOT9, GPR6, GPCPD1, ALKBH3, PBX3, NT5DC1,
GCLC, RNF103-CHMP3, RMND5A, NCOA4, MANBAL, TMEM181, CPPED1, GTF2H2, ZFP1, TNPO1, SLC12A5, TCAIM, SEZ6, ADGRG6, TMEM217, TMEM169, TBC1D22B, PUM2, PHACTR2, PECR, C7orf25, RANBP2, LANCL1, CPS1, CPNE4,
NCOA5, ASNS, RPS3A, RAE1, POLR1B, H4C3, H1-6, BUD13, RSL1D1, RDH14, PSMD6, THBS4, PYGB, NAE1, MTX3, BIRC6, RBBP6, VGF, SLC35F5, GZF1, MRPS31, HBQ1, HBA1, CEP126, ANGPTL5,
STK4, GCA, HBS1L, IFT56, SULT6B1, RAD54L2, MTIF2, CEBPZOS, ACTR5, SNRNP48, MRS2, LRP2BP, ANKRD37, SRPRB, POLR2C, AGBL3, RBL1, CRBN, CENPC, AMZ2, ANKEF1, ZNF292, TRAF6, TBC1D13, RAG1,
MORN2, DNAH14, DHX57, CHGA, THUMPD3, DUS4L-BCAP29, DUS4L, COG5, ADSS2, WASHC1, IFNGR1, FOXJ3, DDX18, CENPW, VRK2, SF3B5, CDC27, L3HYPDH, JKAMP, GOSR1, DUX4, MRPS30, MMADHC, TSN, CCDC43,
SRSF10, ZNF391, YIPF5, STARD4, SERINC3, PSMD12, KCTD16, ZNG1C, SLBP, LATS1, DCAF10, PAH, OPRM1, CDK5RAP1, BMS1, ZKSCAN2, CYCS, SCRT1, CSE1L, RPIA, PFDN4, CRH, RIMOC1, FAM187A, EFTUD2,
DNAAF19, GTF2B, ARB2A, CWC25, BAG2, HS3ST2, GPR158, BBS5, MTLN, MRPL39, H1-2, DPY30, MMAA, FMNL3, DCAF12, POLG2, NOB1, MCU, ANKRD46, MED4, DDX19A, CNTRL, C5, NANP, CCDC126,
PRKRA, PJVK, SMPDL3A, PLS1, NUP54, HDAC4, FN1, WASHC4, ZSCAN30, TOMM5, KLF11, XPO5, POLH, HMGCS1, NRL, DNAJC25-GNG10, DNAJC25, TOMM34, FRG1, SLC30A6, QTMAN, GADD45A, PRKDC, MCM4, NAA20,
METTL15, KIF18A, ITGAV, HM13, RPP21, MRPL58, GORASP2, WDR43, RBM12, EIF3CL, EIF3C, CPNE1, ZCCHC9, TUBGCP3, NMI, NDUFA12, MAGEF1, LRRC37A3, DCTN1, WDR35, WDR11, TNKS2, FBXO4, BLOC1S6, AASDH,
RTF2, ORC2, TASP1, TTC14, TNFRSF21, MAT2A, URGCP, UBE2D4, CTBS, TRDMT1, PSMD9, HPD, COX18, MRM3, GLOD4, FARSB, CCDC107, BAMBI, NOP9, NHEJ1, NEUROD1, EIF4A3, DHRS1, RUVBL1, RUSF1,
EEFSEC, ATP6V1G1, CETN3, UBE2D3, THUMPD1, CISD2, TSLIG2, RABIF, NABP1, ICE2, TRMT61B, PCCB, SLC35H1, SCAMP5, MITD1, HAUS4, ACAD9, ZCCHC3, STMN3, RTEL1, RNMT, PNP, LSM5, HPS5, GXYLT1,
GTF2H1, MIMS1, COG7, C16orf46, BCL7B, AVL9, AHCY, TRMT10C, SPATA25, NEURL2, FBF1, CTSA, CDC73, CCDC83, ALG10, TMX1, PLAG1, FAM162A, DYNLRB1, CHCHD7, CDC16, MIX23, GTPBP10, MPHOSPH6, LCA5,
ZSCAN31, ZNF501, ZNF235, POLR3B, MR1, IMMP1L, ELP4, ZNF133, TMX3, PRKN, PREPL, PDCD6IP, PARL, PACRG, CCDC102B, CAMKMT, SCAND1, TOP1, KIF23, USP14, TTC21B, PCTP, MRPL45, EXOSC6, CPE,
CCT4, SF3B6, FAM228B, SRSF1, ALG1, TTLL4, MYH7B, MTMR2, GSS, AGGF1, WDFY1, TFB1M, DHRS4L1, NDUFA5, MFSD1, CITED2, PHF1, INTS2, GTPBP8, VARS2, TRAPPC6B, PNN, DYNC1I2, RPL37, SCAND3,
WDR89, IFT70A, SKP1, OPRL1, MRPS35, LKAAEAR1, EBPL, DTNBP1, CSNK2A1, ZNF300, RPS6, PELI1, GOT2, GEMIN2, ABT1, ZNF518A, WDR33, SLC35B3, SLC35A3, RIOK2, ESCO1, COMMD8, KDM8, ANGEL2, ZNF248,
ERLEC1, COQ9, CIAPIN1, ASB3, NOAZFP, TPX2, TDP2, SEC23A, PSMA6, ACOT13, ZSCAN12, ZNF343, TTC4, TRPC4AP, RAD50, COA7, C5orf63, BPHL, ZBTB35, RNF114, MRPS5, FUCA2, CCDC91, SLC30A9, MICU2,
ZNF76, NOL11, KIF16B, EIF1, CNPY3, RBKS, MTHFD2L, LAP3, GINS3, ERCC3, BABAM2, VPS29, RAD9B, NUDT15, GBE1, APOB, RNF146, PTPN4, PERP, INSIG2, HEATR5B, GPATCH11, PBLD, NME6, MOGAT1,
HNRNPH3, ZNG1A, TACO1, NPHP1, GSTA4, AKAP7, ZNF473, VRK3, LMCD1, HSF2, EIF2D, DENND6A, TEP1, PMVK, GSTK1, CCN2, ALMS1, NUDT7, METTL3, HADH, FDXACB1, CFAP68, MRPL40, HIRA, NFU1,
ZNF322, STT3B, RNF149, FBXW2, ATG16L1, TMF1, SNX17, SMG1, HIBCH, GRPEL2, EIF2B4, ZBED8, UBOX5, TRIM27, MRPS33, GFPT1, FASTKD5, TTC17, ST8SIA3, SLC25A13, PIK3R3, HEXA, ECHDC1, DSTN, CLCC1,
BFSP1, ZHX3, SEC31A, PPP4R3B, TFRC, TBCA, PSMA1, NDUFS3, NAT10, KBTBD4, AHR, SRFBP1, PCK2, FEM1C, PTCD3, POLR1A, PGBD2, MTHFD2, ETNK1, XRCC5, RNF227, PRR3, NUS1, NEDD8-MDP1, NEDD8,
MYLIP, MED13, LAMTOR5, GNL1, GMPR2, PCDH8, PBRM1, IDH3B, GNL3, HAPSTR1, ZCCHC4, UHMK1, TRAK2, STX7, STRADB, PTPDC1, METTL8, FAM174A, DCAF17, SLX4IP, RINT1, ORC5, MKKS, ITFG2, FH,
CCDC59, C17orf75, XRRA1, WWOX, SPCS2, RPL23, PCSK9, OXNAD1, GDI2, DPH3, DENND4B, C1orf53, ASPH, PSME3, PDCD2, DYRK4, CLPX, CEMIP, APMAP, UNG, SUGP2, RPGRIP1L, PIGBOS1, PIGB, MEIG1
